Organism: Homo sapiens
Source: MSigDB 2026.2.Hs, GO biological process

Members (9):
- MAP1A (microtubule associated protein 1A)
- KIF5A (kinesin family member 5A)
- HSPB1 (heat shock protein family B (small) member 1)
- DLG2 (discs large MAGUK scaffold protein 2)
- KIF5C (kinesin family member 5C)
- NETO1 (neuropilin and tolloid like 1)
- KIF5B (kinesin family member 5B)
- MAPK8IP3 (mitogen-activated protein kinase 8 interacting protein 3)
- RAB27B (RAB27B, member RAS oncogene family)

Set: GOBP_ANTEROGRADE_AXONAL_PROTEIN_TRANSPORT
anterograde axonal protein transport
Exact source: GO:0099641
